deoxycytidine catabolic process
Rattus norvegicus, Gene Ontology annotations

The chemical reactions and pathways resulting in the breakdown of deoxycytidine, 2-deoxyribosylcytosine, one of the four major nucleosides of DNA.

Identifier: GO:0006217
Synonyms: deoxycytidine breakdown; deoxycytidine catabolism; deoxycytidine degradation
Parent terms: is a deoxycytidine metabolic process; is a pyrimidine deoxyribonucleoside catabolic process
Aspect: biological process
Evidence codes: IBA biological aspect of ancestor

Genes annotated directly (1):
- Cda (cytidine deaminase): involved in, IBA
